# ZBED9 (SCAN domain containing 3)

Organism: Homo sapiens
Source: ChEA3 tissue library, heart
Content: genes co-expressed with the factor in samples of this tissue

Co-expressed genes (300):
HINT3, CCNL1, ZNF75A, ATP5MC3, ERICH3, AB019438.66, ABC12-47043100G14.2, ABC8-43014700C16.1, ABC9-43961700F1.1, ABHD17AP7, AC004386.3, AC005040.3, AC005042.1, AC005176.3, AC005626.3, AC005794.1, AC006070.12, AC006133.3, AC006335.10, AC006445.1, AC006499.9, AC007064.29, AC007136.1, AC007322.3, AC007322.5,
AC007967.2, AC008622.1, AC008641.1, AC008746.10, AC008984.5, AC008984.6, AC009121.1, AC009237.13, LINC03052, AC009237.6, AC009480.4, AC009491.1, AC009518.3, AC009892.2, AC009969.1, AC010086.5, AC010141.1, AC010141.6, AC010141.8, AC010154.2, AC010518.2, AC010518.3, AC011380.1, AC012363.1, AC015818.6,
AC016734.1, AC018902.1, AC019185.3, AC022210.1, AC023274.4, AC026449.1, AC037482.2, AC055866.1, AC063956.1, AC063956.2, AC069499.1, AC073130.2, AC078974.2, AC079150.2, AC083939.1, AC087651.1, AC090955.5, AC091304.1, AC092580.2, AC092628.3, AC096649.1, AC097463.1, AC097463.2, AC098784.1, AC103563.5,
AC104581.1, AC105009.1, AC106883.1, AC107399.1, AC113618.2, AC114755.2, AC114973.1, AC133104.2, AC134915.1, AC135999.2, AC136352.1, AC136616.3, AC137675.1, AC151960.1, ADAM20P2, ADAM20P3, AE000660.21, AF196972.10, AF213884.1, AGPAT5P1, AL031601.4, AL049872.1, AL135842.1, AL138751.1, AL158839.1,
AL162426.1, AL356135.1, AP000350.7, AP000350.8, AP000362.1, AP000457.2, AP000648.3, AP000705.6, AP000859.4, AP000860.2, AP000949.1, AP001506.1, AP001888.1, AP006288.1, ARAFP2, ARL2BPP10, ATP5F1EP1, AZU1P1, B4GALNT2P1, BECN1P2, BMP6P1, BPY2, BPY2B, BPY2C, BRK1P2,
BTBD7P2, BTG4P1, C2orf69P3, C2orf69P4, CCND3P2, CDY11P, CDY12P, CDY13P, CDY15P, CDY17P, CDY1B, CDY20P, CDY2B, CDY8P, CEND1P1, CFTRP2, CH17-184J24.2, CH17-184J24.3, CH17-184J24.4, CH17-184J24.5, CH17-220P3.1, CH17-220P3.2, CH17-220P3.3, CH17-223I5.10, CH17-223I5.7,
CH17-60O17.4, CH17-60O17.6, CH507-42P11.1, CHEK2P3, CHEK2P5, CIR1P3, CLUHP1, CLUHP11, COL11A2P1, COTL1P2, COX6B1P7, CR759815.1, CR847794.1, CRIP1P1, CRYGGP, CST12P, CT45A8, CT45A9, CT476828.1, CT476828.10, CT476828.11, CT476828.12, CT476828.13, CT476828.14, CT476828.15,
CT476828.16, CT476828.17, CT476828.18, CT476828.19, CT476828.2, CT476828.22, CT476828.23, CT476828.24, CT476828.25, CT476828.3, CT476828.4, CT476828.6, CT476828.7, CT476828.8, CT476828.9, CT47A1, CTB-147N14.7, CTB-23I7.2, CTB-60E11.12, CTB-83J4.3, CTC-258N23.3, CTC-281M20.3, CTC-360J11.6, CTC-360J11.7, CTD-2020P22.1,
CTD-2031P19.4, CTD-2054H24.1, CTD-2057J6.1, CTD-2132H18.5, CTD-2194M22.1, CTD-2230M5.1, CTD-2267G17.2, CTD-2272G21.3, CTD-2345H1.1, CTD-2356P16.6, CTD-2526A2.6, CTD-2526L21.2, CTD-2564P9.3, CTD-2579N5.4, CTD-3051L14.14, CTD-3073N11.7, CTD-3216D2.4, CU104787.1, CXorf51B, CYCSP30, CYP2C59P, CYP4F36P, DEFA10P, DEFA11P, DEFB104A,
DEFB104B, DEFB105B, DEFB106A, DEFB106B, DEFB108D, DEFB110, DEFB113, DEFB114, DEFB116, DEFB117, DEFB121, DEFB127, DEFB128, DNAJC19P2, DNAJC19P3, DNM1P30, DNM1P50, DUX4L1, DUX4L12, DUX4L13, DUX4L2, DUX4L20, DUX4L21, DUX4L22, DUX4L23,
DUX4L24, DUX4L29, DUX4L3, DBET, DUX4L4, DUX4L5, DUX4L6, DUX4L8, ELL2P4, FABP12P1, FABP5P13, FAM166AP10, FAM166AP5, FAM166AP9, FAM197Y1P, FAM90A18, FAM90A19, FAM90A21P, FBP2P1, FGFR1OP2P1, FRG2GP, FRG2IP, FTHL17, FTLP13, FXNP1,
GAGE12C, GAGE12D, GEMIN2P1, GNG5P1, GNG5P5, GPM6BP3, MAS1LP2, GRAMD4P1, GRAMD4P6, GS1-388B5.8, GS1-466O4.3, GS1-466O4.5, GSTA11P, GU182338.2, GU182339.6, GU182343.7, GU182351.11, GU182351.6, GU182352.6, GU182353.5, GU182354.3, GU182354.5, GU182355.5, GU182357.5, GU182358.3
